GO term: negative regulation of male gonad development
Species: Mus musculus
Database: Gene Ontology annotations
Description: Any process that stops, prevents, or reduces the frequency, rate or extent of male gonad development.
Identifier: GO:2000019
Synonyms: negative regulation of testicular development; negative regulation of testis development
Parent terms: is a negative regulation of gonad development; is a regulation of male gonad development
Regulates: negatively regulates male gonad development
Aspect: biological process
Evidence codes: IEA electronic annotation; IMP mutant phenotype; ISO sequence orthology; ISS sequence or structural similarity

Genes annotated directly (2):
- Wnt4 (WNT family member 4): involved in, ISS; IEA; ISO
- Asmt (acetylserotonin O-methyltransferase): acts upstream of or within, IMP (negatively regulates male gonad development) PMID:20308563
